Organism: Homo sapiens
Source: KEA3, ARCHS4.coexp library
Content: genes co-expressed with the kinase across public RNA-seq samples

Co-expressed genes (300):
ABL1 ACLY ACOX3 ACSM4 ADAM33 ADAMTS12 ADAMTS15 ADAMTS19 ADAMTS7 ADGRA2 ADGRL2 AHCY ALX4 AMOTL1 ANGPTL2 ANTXR1 APLNR ARHGAP42 ASAP3 B4GALT2 BMP2 BMPER BNIP3P40 BOC CACHD1
CACNA1H CALCR CBX1 CBX2 CCKBR CCNA2 CCNG1 CCT5 CD276 CDC25A CDCA5 CDH11 CDH2 CDH24 CER1 CHD4 CKAP5 CNN1 CNOT12 CNTNAP2 COL14A1 COL16A1 COL18A1 COL1A1 COL26A1
COL3A1 COL4A5 COL4A6 COL5A1 COL5A2 COL6A1 COL6A2 COLEC12 CPZ CRABP2 CRIPTO CTSK CUL7 CYP26A1 DAG1 DBN1 DCHS1 DDB1 DIAPH3 DOCK1 ECEL1 EEF2 EFS EIF3C EMILIN1
EOMES EPHB4 ERBB4 FADS1 FAM171A2 FBLN1 FBLN2 FBN2 FBN3 FBXL19 FERMT2 FGD1 FGF17 FGFR1 FKBP10 FOXD4L1 FRAS1 FREM1 FSCN1 FSTL1 FZD1 FZD2 FZD5 FZD7 FZD8
GAL GANAB GAS1 GATA4 GATA6 GCN1 GJA1 GLIS2 GOLGA2P7 GPC4 GPC6 GPX8 GREB1L GRPR GSC GTF2IP4 GTF3C1 HAS2 HDGF HEPH HIC2 HMGA2 HNRNPA1 HSP90B1 HTRA3
IGF2BP1 IGSF3 IL17RD ILF3 INPPL1 IPO5 ISLR ISYNA1 JPT2 KANK2 KCNH2 KCNK12 KDM1A KDM5A KHSRP KIF20A KIF26A KIF26B KIF2C KIF7 KIFC1 KIRREL1 KPNB1 LAMA1 LAMB1
LAMB2 LAMC1 LAMC3 LAPTM4A LAPTM4B LEFTY1 LEFTY2 LGR4 LIFR LIN28A LIN28B LLGL1 LMNB2 LOXL1 LRIG3 LTBP4 LUC7L3 LZTS2 MAB21L2 MACROH2A2 MAGEB1 MAGEB17 MDC1 MDFI MDK
MEX3D MFAP2 MFAP4 MIXL1 MMP15 MMP2 MPZL1 MRC2 MRGPRF MSH6 MXRA5 MXRA8 MYBL2 MYH10 MYOCD NACC1 NECTIN2 NEO1 NFATC4 NID1 NID2 NLGN2 NME4 NMNAT1P3 NODAL
NR2F6 NR6A1 NT5DC2 NXN NYNRIN OBSL1 OR5P3 OTX2 OVCH2 P3H2 P3H3 PABPC4L PAICS PAQR7 PARD3 PCDH18 PCGF2 PCOLCE PCSK9 PDGFRB PHF13 PIK3R4 PKDCC PKN3 PLEKHA8
PLSCR2 PODXL PPIG PRKDC PRRC2B PRRX1 PRTG PSKH2 PTK7 PTMS PTPN13 PTPRG PTPRS PTPRU PXDN PYCR1 QPRT RBBP4 RBPMS2 RCC2 RCN1 RCOR2 RHOBTB3 RPL7A RYK
SAE1 SALL2 SALL4 SCARF2 SEMA3E SEPTIN10 SERHL2 SERINC5 SERPINH1 SH3PXD2B SIPA1L2 SIX5 SLC16A1 SLC25A13 SLC2A3 SLC4A2 SLIT3 SMAD6 SMARCA4 SMARCC1 SMO SND1 SOX17 SSRP1 TCEAL9
TCF3 TCF7L1 TEAD1 TEAD2 TEAD3 TENM3 TICRR TIMELESS TRABD2B TRIM28 TSPAN9 TUBB TWIST2 UBFD1 UNC5B VARS1 VASN WWC2 XPO1 XXYLT1 ZBTB12 ZIC2 ZIC3 ZNF571 ZNF618

Kinase: ROR2 (ROR family WNT receptor 2)
